Organism: Rattus norvegicus
Source: miEAA, GO Annotations indirect mature

microRNAs (2):
rno-miR-145-5p, rno-miR-134-5p

microRNA set: respiratory electron transport chain (GO:0022904)
